# AV node cell to bundle of His cell communication

Organism: Rattus norvegicus
Source: Gene Ontology annotations
Aspect: biological process
Evidence codes: ISO sequence orthology; ISS sequence or structural similarity

The process that mediates interactions between an AV node cell and its surroundings that contributes to the process of the AV node cell communicating with a bundle of His cell in cardiac conduction. Encompasses interactions such as signaling or attachment between one cell and another cell, between a cell and an extracellular matrix, or between a cell and any other aspect of its environment.

Genes annotated directly (3):
- Cxadr (CXADR cell adhesion molecule): involved in, ISS; ISO
- Scn5a (sodium voltage-gated channel alpha subunit 5): involved in, ISS; ISO
- Gja5 (gap junction protein, alpha 5): acts upstream of or within, ISO

Further genes annotated to more specific terms (8):
Cacna1c, Scn10a, Trpm4, Gjc1, Scn4b, Cacnb2, Gjd3, Cacna1g

Identifier: GO:0086067
Synonyms: atrioventricular node cell to bundle of His cell communication
Parent terms: is a cell communication involved in cardiac conduction
Child terms with annotated genes: AV node cell to bundle of His cell signaling (7); AV node cell to bundle of His cell communication by electrical coupling (3); AV node cell-bundle of His cell adhesion involved in cell communication (1)
